microRNA: hsa-miR-23b-3p (part 2 of 3)
Species: Homo sapiens
Database: DIANA-TarBase v9

Targets supported by HITS-CLIP, continued:
TPST1, TPTEP2-CSNK1E, TRA2A, TRAPPC11, TRAPPC3, TRHDE, TRIM11, TRIM2, TRIM35, TRIM67, TRIM9, TRIP11, TRIP12, TRIP13, TRIP4, TRMT1, TRMT1L, TRMT61B, TRPM6, TRPS1, TSC2, TSC22D1, TSLIG1, TSLIG2, TSLIG3B,
TSNAX, TSPAN17, TSPAN2, TSPEAR, TSPYL4, TSPYL5, TSR1, TTBK1, TTBK2, TTC12, TTC17, TTC19, TTC21B, TTC3, TTC39B, TTLL7, TTR, TTYH1, TUBA8, TUBD1, TUBE1, TUG1, TUT7, TVP23C-CDRT4, TWF1,
TWF2, TXLNG, TXNDC11, TXNDC16, TXNDC9, TYRO3, TYW3, UBA3, UBE2G2, UBE2J1, UBE2K, UBE2M, UBE2O, UBE2Q2, UBE2V1, UBE4B, UBFD1, UBLCP1, UBN1, UBP1, UBQLN2, UBR1, UBR5, UCK2, UCP2,
UEVLD, UFM1, UGCG, UIMC1, ULK2, UNC13C, UNC5A, UNC5D, UNC80, UQCC1, UQCRC2, URI1, USF2, USP16, USP2, USP22, USP24, USP35, USP4, USP45, USP46, USP47, USP48, USP9Y, UST,
UTP14A, UTP14C, UTRN, UVSSA, VAC14, VANGL1, VANGL2, VCPKMT, VDAC2, VEGFA, VEZT, VIP, VLDLR, VMP1, VPS13A, VPS13C, VPS13D, VPS26A, VPS37A, VPS41, VPS45, VPS50, VPS53, VPS8, VSTM2B,
VTA1, VTI1A, VWF, WAPL, WARS1, WARS2, WASF1, WASL, WBP4, WDCP, WDFY1, WDFY2, WDFY4, WDHD1, WDR17, WDR33, WDR48, WDR62, WDR7, WDR97, WHAMM, WIF1, WIPF1, WIPF3, WLS,
WNK1, WNK3, WNT5A, WSCD1, WTAP, WWC1, WWC2, WWP1, WWP2, WWTR1, XBP1, XIAP, XIRP2, XK, XKR4, XPNPEP1, XPNPEP3, XPO4, XPO6, XPOT, XPR1, XRN2, YIF1A, YIF1B, YIPF1,
YKT6, YME1L1, YWHAG, YY1AP1, YY2, ZBED4, ZBED8, ZBTB1, ZBTB11, ZBTB16, ZBTB22, ZBTB26, ZBTB4, ZBTB43, ZBTB44, ZBTB9, ZC2HC1A, ZC3H11A, ZC3H13, ZC3H14, ZC3H15, ZC3HC1, ZCCHC12, ZCCHC3, ZCCHC7,
ZCCHC8, ZCCHC9, ZCRB1, ZDBF2, ZDHHC13, ZDHHC17, ZDHHC21, ZDHHC23, ZER1, ZFC3H1, ZFP1, ZFP14, ZFP2, ZFP28, ZFP3, ZFP64, ZFP69, ZFY, ZGRF1, ZIC2, ZIC4, ZIM2, ZKSCAN8, ZKSCAN8P1, ZMAT4,
ZMYM1, ZMYM2, ZMYM3, ZMYM4, ZMYM6, ZMYND8, ZNF14, ZNF148, ZNF154, ZNF157, ZNF160, ZNF17, ZNF177, ZNF181, ZNF182, ZNF184, ZNF202, ZNF215, ZNF22, ZNF222, ZNF223, ZNF23, ZNF230, ZNF233, ZNF234,
ZNF25, ZNF256, ZNF26, ZNF260, ZNF264, ZNF266, ZNF276, ZNF280D, ZNF283, ZNF284, ZNF287, ZNF300, ZNF302, ZNF319, ZNF32, ZNF326, ZNF329, ZNF334, ZNF34, ZNF35, ZNF354A, ZNF382, ZNF407, ZNF418, ZNF428,
ZNF429, ZNF433, ZNF436, ZNF44, ZNF443, ZNF454, ZNF461, ZNF462, ZNF469, ZNF471, ZNF479, ZNF48, ZNF501, ZNF502, ZNF507, ZNF514, ZNF516, ZNF521, ZNF527, ZNF528, ZNF540, ZNF546, ZNF548, ZNF555, ZNF556,
ZNF557, ZNF559-ZNF177, ZNF562, ZNF568, ZNF57, ZNF573, ZNF584, ZNF585B, ZNF587B, ZNF594, ZNF605, ZNF606, ZNF608, ZNF610, ZNF611, ZNF616, ZNF624, ZNF625, ZNF638, ZNF639, ZNF644, ZNF654, ZNF664, ZNF667, ZNF669,
ZNF676, ZNF679, ZNF699, ZNF700, ZNF710, ZNF716, ZNF722, ZNF727, ZNF729, ZNF732, ZNF75A, ZNF766, ZNF768, ZNF770, ZNF780A, ZNF780B, ZNF790, ZNF791, ZNF792, ZNF793, ZNF808, ZNF816, ZNF829, ZNF836, ZNF839,
ZNF841, ZNF844, ZNF845, ZNF860, ZNF875, ZNF879, ZNF880, ZNF883, ZNF888, ZNF891, ZSCAN12, ZSCAN20, ZSCAN23, ZSCAN29, ZSWIM8, ZUP1, ZW10, ZWILCH, ZXDB, ZYG11B

Targets supported by HITS-CLIP, Luciferase Reporter Assay (1):
- NOTCH1 (notch receptor 1)

Targets supported by HITS-CLIP, Luciferase Reporter Assay, Western Blot (1):
- TAB3 (TGF-beta activated kinase 1 (MAP3K7) binding protein 3)

Targets supported by HITS-CLIP, Microarrays (38):
AUH, BTN3A3, CBFA2T3, CEMIP2, COLEC12, DEPDC1, EOMES, ESRRG, GXYLT1, HMOX1, HOXB6, PCDH7, PGAP1, PRPH2, PRTG, RAB8B, RBPMS2, RPIA, SCG5, SHISA2, TENM4, TMEM150C, TSHZ1, TTC7B, VAT1L,
VCAN, ZNF114, ZNF140, ZNF225, ZNF268, ZNF30, ZNF423, ZNF468, ZNF480, ZNF492, ZNF510, ZNF530, ZNF84

Targets supported by HITS-CLIP, Microarrays, PAR-CLIP (20):
CASP7, DDX17, KPNA5, MDK, NEK6, SPEN, SPOPL, SSH2, TOP1, YTHDF1, ZNF189, ZNF226, ZNF227, ZNF253, ZNF254, ZNF267, ZNF43, ZNF45, ZNF607, ZNF721

Targets supported by HITS-CLIP, Microarrays, PAR-CLIP, RNA-Seq (6):
- ANKRD50 (ankyrin repeat domain 50)
- ARPC1A (actin related protein 2/3 complex subunit 1A)
- KMT5A (lysine methyltransferase 5A)
- PNRC2 (proline rich nuclear receptor coactivator 2)
- SMS (spermine synthase)
- STX17 (syntaxin 17)

Targets supported by HITS-CLIP, Microarrays, PAR-CLIP, RNA-Seq, qCLASH (1):
PPIF

Targets supported by HITS-CLIP, Microarrays, PAR-CLIP, qCLASH (10):
- ZNF85 (zinc finger protein 85)
- ZNF708 (zinc finger protein 708)
- CNNM2 (cyclin and CBS domain divalent metal cation transport mediator 2)
- ZNF681 (zinc finger protein 681)
- MCFD2 (multiple coagulation factor deficiency 2, ER cargo receptor complex subunit)
- FUT4 (fucosyltransferase 4)
- ZNF680 (zinc finger protein 680)
- STX12 (syntaxin 12)
- ZNF100 (zinc finger protein 100)
- ZNF430 (zinc finger protein 430)

Targets supported by HITS-CLIP, Microarrays, RNA-Seq (2):
UQCR10, SLC16A6

Targets supported by HITS-CLIP, Microarrays, Western Blot (1):
KLF3

Targets supported by HITS-CLIP, Microarrays, qCLASH (2):
- MT2A (metallothionein 2A)
- ZNF354B (zinc finger protein 354B)

Targets supported by HITS-CLIP, PAR-CLIP (1070):
AARS1, ABCA1, ABCC5, ABCF2, ABHD17B, ABI2, ABL2, ACBD6, ACD, ACSL3, ACVR2B, ADAR, ADCY1, ADGRG6, ADNP2, AFF4, AGAP1, AGO2, AGO3, AGPAT5, AHCTF1, AHCY, AHNAK2, AIFM2, AKAP10,
AKIRIN1, ALG2, AMPD2, ANKLE2, ANKMY1, ANKRD10, ANKRD13A, ANKRD13D, ANKRD28, ANKRD33B, ANKRD52, ANO3, ANP32A, AP1B1, AP1G1, AP3B1, APLP2, APPBP2, AQR, ARF3, ARF4, ARFGEF1, ARHGAP26, ARID1A, ARID1B,
ARID3A, ARID4B, ARL3, ARL5B, ARL8B, ARMC10, ARPP19, ARRB2, ASB7, ASH1L, ASPH, ASXL1, ATE1, ATF2, ATF6, ATG2A, ATG3, ATG9A, ATM, ATN1, ATP1A1, ATP2A2, ATP6V1B2, ATXN1, ATXN7L3,
AXIN2, AXL, B3GNT2, B4GALT3, BABAM2, BAG6, BAZ1A, BAZ2B, BCAT1, BCL2L13, BCL2L2, BCLAF1, BCOR, BDH1, BFAR, BLTP1, BLTP2, BLTP3A, BMAL2, BMS1, BNIP2, BPTF, BRAP, BRCA2, BRD4,
BRIP1, BRWD1, BTAF1, BTBD1, BTBD10, BTBD3, BTF3L4, C18orf54, C19orf12, C6orf62, CAB39, CACNA2D3, CACUL1, CAD, CANT1, CANX, CAPRIN1, CASK, CBL, CBLL1, CBX5, CBX6, CCAR1, CCDC12, CCNC,
CCNF, CCNI, CCNL1, CCNT1, CCSAP, CD109, CD44, CD81, CDC123, CDC34, CDC42BPB, CDH1, CDK2, CDK5R1, CDKN1A, CDKN2AIP, CEBPG, CELF2, CELSR2, CEP170B, CEP350, CFLAR, CGGBP1, CHD2, CHD3,
CHD4, CHD6, CHD7, CHD9, CHORDC1, CHST10, CHSY1, CHTF8, CIC, CISD1, CKAP2, CLASP2, CLINT1, CLK1, CLMN, CLPX, CLUH, CMIP, CNOT1, CNOT2, CNOT4, CNOT7, CNP, COG3, COG5,
COL1A2, COL4A2, COPB2, COPS2, COPS4, CPEB4, CPNE1, CPNE3, CPS1, CPSF1, CPSF7, CREBBP, CRLF3, CRTAP, CSDE1, CSF1, CSNK1D, CSNK1E, CSNK1G3, CSNK2A1, CSNK2A2, CSTF3, CTBP2, CTCF, CTDNEP1,
CTNND1, CTR9, CTSL, CUL2, CUX1, CWC22, CXADR, CXCL12, CXCL8, CXorf38, CYLD, CYRIB, D2HGDH, DBF4, DBR1, DBT, DCAF1, DCAF11, DCAF12, DCBLD2, DCLRE1A, DCP1A, DCP2, DCTD, DCTN1,
DCTN4, DDIT3, DDX18, DDX23, DDX24, DDX42, DDX47, DDX54, DECR1, DENND5A, DGKE, DGKH, DHX34, DHX57, DIAPH1, DICER1, DIDO1, DIP2B, DLG5, DNAJA1, DNAJC12, DNAJC16, DOCK3, DOCK4, DOT1L,
DPF2, DST, DUSP16, DVL2, DYNC1H1, DYRK1A, DYRK2, E2F7, E2F8, EDC4, EDEM2, EDEM3, EEA1, EED, EEF2, EFNA3, EGFR, EHD2, EHMT2, EIF2A, EIF3B, EIF3G, EIF4A2, EIF4E3, EIF4G3,
EIF5, EIF5B, ELAVL2, ELK3, ELL2, ELOVL5, ENO1, ENSG00000251357, ENSG00000285404, EP400, EPAS1, EPC1, EPDR1, ERBB2, ERBB3, ERBB4, ERBIN, ERO1A, ESPL1, ESYT1, ETF1, ETNK1, ETV5, EWSR1, EXOC6,
EXOC8, FAM117B, FAM120A, FAM171A1, FAM199X, FAM217B, FAM222B, FAM53B, FASTKD2, FBN1, FBN2, FBXO28, FBXW11, FBXW5, FBXW7, FGFRL1, FIZ1, FKBP9, FLCN, FMNL2, FMR1, FNDC3A, FNIP1, FOXJ3, FOXN2,
FRAT2, FRS2, FSTL5, FUCA2, FUT8, FZD6, G3BP2, G6PD, GAB1, GABBR1, GAPVD1, GAREM1, GARS1, GATAD2B, GBF1, GCNT4, GFOD1, GHITM, GIGYF1, GLCE, GLG1, GLYR1, GMFB, GNAS, GNB2,
GNPDA1, GPAT4, GPBP1, GPC3, GPR107, GPR158, GPT2, GRB2, GRK2, GRPEL2, GSKIP, GTF2A1, GTF2E1, GTF3C4, GTSE1, GUCY1A2, HDLBP, HEATR5A, HECTD4, HERC2, HES1, HIF1AN, HIP1R, HIPK1, HIPK3,
HIVEP1, HK1, HK2, HMG20B, HMGXB4, HMMR, HMOX2, HNRNPA3, HNRNPC, HNRNPUL1, HSP90AB1, HSPA12A, HSPA4, HSPA4L, HSPG2, HYCC2, IARS1, ICAM5, IER3IP1, IFI44L, IFIT2, IFITM10, IFNAR2, IGF2R, IK,
IKZF4, IL10RB, ING3, INO80D, INPP4A, INSR, INTS14, IP6K2, IPCEF1, IPO5, IPO7, IQGAP1, IQGAP3, IRF2, IRS1, ITGA5, ITGA6, ITGB4, ITGB5, ITGB8, ITM2B, ITPRID2, ITSN2, JMJD6, JOSD1,
KAT6A, KAT6B, KBTBD2, KCNK5, KDM2B, KDM3B, KDM4A, KDM5C, KIAA1217, KIF13A, KIF18B, KIF1B, KIF21B, KLF10, KLHDC10, KLHDC2, KLHL12, KLHL36, KLHL8, KMT2A, KMT2C, KMT2D, KNL1, KPNA1, KPNA3,
KRIT1, KRR1, LAMA1, LAMB2, LAMB3, LAMC1, LAMC2, LAMP2, LARP4, LARP4B, LATS1, LCOR, LEMD2, LENG8, LGALSL, LIN7C, LMNB1, LMTK2, LNPEP, LNX2, LONP2, LRCH1, LRP1, LRP12, LRP6,
LRRC58, LSG1, LUC7L, LUC7L3, LUM, MACF1, MAD2L1BP, MAF1, MAGED1, MAK16, MAML2, MAN1A2, MAOB, MAP1B, MAP1S, MAP3K2, MAP3K5, MAP3K7, MAP4, MAP4K3, MAP4K4, MAPK8, MAPK8IP3, MARCHF6, MARCHF7,
MARS1, MAT2B, MBD1, MBLAC2, MBNL3, MBTPS1, MCM3, MCRS1, MDN1, MED1, MED13, MEIS2, MEPCE, MICAL3, MID2, MIDEAS, MIDN, MIEF1, MIER1, MIER3, MITF, MKI67, MLXIP, MMS19, MOGS,
MORC3, MORF4L2, MOSMO, MOSPD1, MPDZ, MRPL4, MRPS30, MRPS5, MSI2, MSL2, MTCL2, MTIF2, MTMR4, MTMR9, MTOR, MTUS1, MTX3, MVK, MYCBP2, MYLK, MYNN, MYO18A, MYO3A, MYO5A, MYO9A,
NAB1, NACC2, NADK, NAP1L1, NAP1L5, NARF, NARS1, NAV1, NBEAL2, NCK1, NCOA1, NCOA2, NCOA6, NDFIP2, NDUFA7, NDUFA9, NDUFS1, NET1, NF1, NFAT5, NFATC3, NFE2L1, NFIA, NFKBIB, NHERF2,
NHLRC2, NIN, NIPAL2, NIPBL, NLN, NOC2L, NOL4L, NOP2, NOP9, NOS1AP, NOTCH2, NPAT, NQO2, NR2C2, NR6A1, NSD1, NSD3, NUAK2, NUDCD3, NUDT12, NUP214, OAZ3, OBI1, OBSCN, ODC1,
ODF2, OGA, OLFM1, OSBP, OSBPL8, OSER1, OTUD7B, OXSR1, PABPC3, PACSIN2, PAIP2, PAK1, PALS2, PANX1, PAPOLA, PARP14, PAXBP1, PCBP1, PCBP2, PCF11, PCMTD2, PCNP, PCNX1, PDE1C, PDE4A,
PDE4B, PDE4D, PDE7A, PDE8B, PDGFA, PDIA4, PDIA6, PDPN, PDPR, PDXDC1, PEDS1-UBE2V1, PEG10, PEX26, PEX5L, PFKL, PGPEP1, PHB2, PHC3, PHF20, PHF6, PHF8, PHLDA1, PHRF1, PIAS4, PIK3C3,
PIK3CA, PIK3R2, PIKFYVE, PIP4K2B, PIP4P1, PITPNA, PLAGL2, PLBD2, PLEKHA1, PLOD2, PNISR, PNMA1, PNPLA6, POGZ, POLK, POLL, POLR2C, POLR3A, POLR3E, POMK, PPHLN1, PPIB, PPIG, PPM1D, PPM1K,
PPP1CB, PPP1R10, PPP1R12A, PPP2CB, PPP2R1A, PPP2R1B, PPP2R5C, PPWD1, PRDM10, PRKAA2, PRKACB, PRKAG1, PRKAG2, PRKCI, PRKRA, PRPF38B, PRPF8, PRR14L, PRRC2C, PTDSS1, PTGES2, PTPN12, PUM1, QDPR, QKI,
QRICH1, QSER1, RAB10, RAB11FIP2, RAB1B, RAB23, RAB2B, RAB34, RAB35, RAB3GAP1, RAB6B, RAB7A, RAD17, RAD51AP1, RAE1, RALGAPB, RANBP2, RAP2B, RAPGEF2, RASSF4, RBM12, RBM15, RBM17, RBM22, RBM33,
RBM39, RBX1, RC3H1, RC3H2, RCHY1, REEP5, RESF1, RETREG3, RFX7, RGS1, RHOB, RHOBTB1, RHOBTB2, RHOBTB3, RIOX1, RLF, RNF10, RNF115, RNF141, RNF145, RNF157, RNF20, RNF220, RNF24, RNF26,
RNMT, RO60, ROCK2, RORA, RPA2, RPL35A, RPN1, RPN2, RPRD1A, RPRD2, RPS21, RPS6KA5, RPS6KB1, RREB1, RTCB, RTF2, RTN3, RUFY2, SACK1G, SACK1H, SACM1L, SAP130, SAR1A, SARS1, SBNO1,
SCAF8, SCAMP5, SCN2A, SCRN1, SCYL1, SDE2, SEC24B, SEC24C, SEC24D, SECISBP2L, SEMA4D, SENP1, SERINC1, SESN3, SET, SETD2, SETD5, SETX, SF3B2, SF3B3, SGK1, SGSM3, SH3BGRL2, SH3BP4, SHROOM3,
SIK3, SIN3A, SIN3B, SKIL, SLAMF7, SLC12A2, SLC17A5, SLC19A2, SLC25A14, SLC25A39, SLC35A3, SLC44A1, SLC4A4, SLC4A7, SLC5A3, SLC6A8, SLC6A9, SLC71A1, SLC7A1, SLC9A1, SLF2, SMAD2, SMAD4, SMAP1, SMARCA2,
SMARCAD1, SMARCC2, SMCR8, SMG1, SMG5, SMURF2, SND1, SNRNP200, SNRPC, SNX19, SNX27, SNX3, SOCS4, SORL1, SOWAHC, SPART, SPECC1L, SPRED1, SPRY1, SPTBN1, SPTLC2, SQSTM1, SREBF1, SRPK2, SRRM2,
SRSF11, SSR3, SSX2IP, ST8SIA4, STAG1, STAM2, STARD10, STARD13, STIM2, STK35, STK38, STK38L, STK4, STRN3, STX3, STX6, SYNCRIP, SYNE2, SYT17, SYT4, TACC1, TADA2A, TAF4B, TANC1, TAOK1,
TBC1D10B, TBC1D16, TBC1D20, TBL1X, TBR1, TCEAL1, TCF24, TCF25, TENT4A, TEP1, TES, TET1, TET3, TEX2, TFPI2, TGFBR2, TGFBR3, THOC7, TIAL1, TLE5, TLN1, TLN2, TM2D2, TM9SF3, TMBIM1,
TMED9, TMEFF1, TMEM170A, TMEM242, TMEM33, TMEM41B, TMEM50A, TMEM65, TMTC2, TMTC3, TMX1, TNFAIP3, TNIK, TNPO1, TNRC18, TNRC6C, TOB1, TOB2, TOM1, TOMM34, TOP1MT, TP53INP1, TPR, TPT1, TRAP1,
TRAPPC13, TRAPPC2, TRIM28, TRIM33, TRIM36, TRIM37, TRIM44, TRIM71, TRRAP, TSKU, TTC9, TTI1, TTN, TULP4, TUT1, TUT4, UBA2, UBE2R2, UBE2V2, UBE3A, UBE3B, UBN2, UBR2, UBR3, UBR4,
UBXN4, UFD1, UFL1, UHRF2, UNC13A, UNC13B, UNC45A, UPF1, UPF2, UQCRC1, UROS, USO1, USP33, USP34, USP37, USP42, USP5, USP6NL, USP9X, UTP20, VAMP8, VAPA, VAPB, VCPIP1, VEZF1,
VIM, VIRMA, VPS33A, VPS4B, VTI1B, WAC, WASF2, WASHC4, WDFY3, WDR20, WDR6, WDR70, WDTC1, WIPF2, WRN, WSB1, XPO7, XYLT2, YAF2, YBX3, YIPF3, YLPM1, YTHDF3, YWHAE, YY1,
ZBED6, ZBTB10, ZBTB2, ZBTB20, ZBTB34, ZBTB39, ZBTB41, ZC3H12C, ZC3H7B, ZDHHC18, ZFHX3, ZFHX4, ZFP36L2, ZFR, ZFX, ZFYVE9, ZHX1, ZIC5, ZKSCAN1, ZKSCAN3, ZKSCAN4, ZKSCAN5, ZMIZ1, ZNF10, ZNF106,
ZNF12, ZNF121, ZNF134, ZNF141, ZNF142, ZNF146, ZNF180, ZNF221, ZNF224, ZNF24, ZNF257, ZNF275, ZNF281, ZNF292, ZNF383, ZNF41, ZNF426, ZNF438, ZNF460, ZNF484, ZNF486, ZNF506, ZNF518B, ZNF567, ZNF574,
ZNF592, ZNF609, ZNF622, ZNF623, ZNF652, ZNF655, ZNF670, ZNF711, ZNF714, ZNF718, ZNF723, ZNF724, ZNF736, ZNF740, ZNF778, ZNF805, ZRANB1, ZRANB2, ZSCAN16, ZSWIM6

Targets supported by HITS-CLIP, PAR-CLIP, RNA-Seq (177):
PPA1, GFPT1, NONO, UHMK1, ADAM9, SMC1A, PPME1, MOV10, MCL1, ILF2, RCOR1, PPP2CA, CAND1, HNRNPA2B1, NASP, PAWR, MPRIP, GANAB, HSD17B10, ENC1, VARS1, C11orf24, HNRNPH3, YPEL5, ACTR1A,
E2F4, MCM4, PSMD3, AP1S2, ANXA2, GALNT1, KPNA6, TMED10, TMEM164, SEC23A, TRA2B, ASNSD1, TARDBP, SERPINE1, ACTB, NDC1, SUGP2, TASOR2, PSMD7, CCT3, JAK1, NCOA3, EIF4G2, SRF, IDI1,
PPM1G, GOLM1, PAICS, NHP2, TUBB, PI4KB, GPI, ARHGDIA, TMPO, CORO1C, TAF15, RNF167, NRDC, UBAP2L, NSD2, AHSA1, FKBP4, CUL4B, BMP2K, HLA-A, EIF4A1, TRIM24, C5orf15, WBP2, MTHFD1,
VDAC1, MYL6, LDHA, VCP, CUL1, HTT, BNIP3L, HMGCS1, SNRPD1, SOD1, MYH9, STIP1, PGRMC1, SENP3, PARK7, LDB1, PKM, NAP1L4, TIMM23, SLC7A2, MEGF9, HUWE1, TSR2, KIF5B, PIK3R3,
TEAD1, TUBA4A, HSPH1, HNRNPR, ASF1A, GNAI3, NAA50, FAT1, RRBP1, H1-2, DHCR24, NEK7, ARPC2, XPO1, EXT1, TTL, RBM25, DNMT1, YWHAB, EIF2S1, SLC39A6, ARL6IP1, PSME3, TMOD3, ELAVL1,
EIF4G1, TOP2A, SON, ADIPOR2, CALM3, HNRNPM, ARHGAP35, CDC23, CENPF, SLC2A1, UBE2T, MACROH2A1, LBR, KHSRP, ATP6V1E1, TAF9B, HNRNPDL, DHX15, HIF1A, TXNRD1, EZR, CCND1, RPA1, TET2, GCN1,
TRIO, GPATCH2, PTPRF, STARD4, UBE2D3, BAZ1B, MYL12B, PSMD2, CDV3, PRKDC, F3, YWHAQ, GDI1, CKAP5, APP, EFTUD2, SUCO, FAF1, RAN, TPX2, STARD7, TGIF1, LEPROT, CELF1, SIPA1L1,
UAP1, SRSF5

Targets supported by HITS-CLIP, PAR-CLIP, RNA-Seq, qCLASH (12):
CRIM1, TUBB4B, HMGB2, FN1, GLO1, FLNA, TOMM70, THBS1, PSMB2, ACTN4, SLC38A2, SRSF1

Targets supported by HITS-CLIP, PAR-CLIP, qCLASH (58):
ABCC4 ADGRA3 ADNP ARFGEF2 B4GAT1 BAZ2A BORA C8orf58 CDC73 CLTC CPSF4 DNAJC3 DUSP5 EIF1 EPS15 FEM1B FSD1L GLS GSPT1 GTF3C6 HDAC7 HECTD1 HIC1 HIPK2 HOOK3
IREB2 IRS2 LMLN MDM2 METAP2 NR1D2 NUP50 OXA1L PABPC1 PABPC4 PANK3 PKDCC PRP4K PSD3 PTPRJ RAD23B RLIG1 RNF213 RPLP0 SESN2 SH3GLB1 SMARCC1 TJP1 TRIB1 USP15
VKORC1L1 ZFP37 ZNF107 ZNF595 ZNF66 ZNF728 ZNF92 ZZEF1

Targets supported by HITS-CLIP, RNA-Seq (143):
- ACO1 (aconitase 1)
- ACSL4 (acyl-CoA synthetase long chain family member 4)
- ACTG1 (actin gamma 1)
- ACTR10 (actin related protein 10)
- ADGRE5 (adhesion G protein-coupled receptor E5)
- AFTPH (aftiphilin)
- AMFR (autocrine motility factor receptor)
- AP1M1 (adaptor related protein complex 1 subunit mu 1)
- AP2M1 (adaptor related protein complex 2 subunit mu 1)
- ARHGAP29 (Rho GTPase activating protein 29)
- ARL2BP (ARF like GTPase 2 binding protein)
- ARMCX1 (armadillo repeat containing X-linked 1)
- ARPC5L (actin related protein 2/3 complex subunit 5 like)
- BASP1 (brain abundant membrane attached signal protein 1)
- BMP4 (bone morphogenetic protein 4)
- C1GALT1C1 (C1GALT1 specific chaperone 1)
- CALM1 (calmodulin 1)
- CALM2 (calmodulin 2)
- CAP2 (cyclase associated actin cytoskeleton regulatory protein 2)
- CCNB1 (cyclin B1)
- CCT7 (chaperonin containing TCP1 subunit 7)
- CDC42BPA (CDC42 binding protein kinase alpha)
- CITED2 (Cbp/p300 interacting transactivator with ED-rich tail 2)
- CNN2 (calponin 2)
- CNN3 (calponin 3)
- COL8A1 (collagen type VIII alpha 1 chain)
- COX14 (cytochrome c oxidase assembly factor COX14)
- COXFA4 (cytochrome c oxidase associated subunit FA4)
- CSNK1A1 (casein kinase 1 alpha 1)
- CTNNB1 (catenin beta 1)
- DDAH1 (dimethylarginine dimethylaminohydrolase 1)
- DDX39A (DExD-box helicase 39A)
- DEGS1 (delta 4-desaturase, sphingolipid 1)
- DLD (dihydrolipoamide dehydrogenase)
- DNM2 (dynamin 2)
- ECT2 (epithelial cell transforming 2)
- EDIL3 (EGF like and discoidin domains 3)
- EID1 (EP300 interacting inhibitor of differentiation 1)
- ELOB (elongin B)
- ERLIN1 (ER lipid raft associated 1)
- EXOSC6 (exosome component 6)
- FH (fumarate hydratase)
- FKBP3 (FKBP prolyl isomerase 3)
- GBE1 (1,4-alpha-glucan branching enzyme 1)
- GFRA1 (GDNF family receptor alpha 1)
- GMPS (guanosine monophosphate synthase)
- GNL3 (G protein nucleolar 3)
- GTPBP4 (GTP binding protein 4)
- HAT1 (histone acetyltransferase 1)
- HMGN2 (high mobility group nucleosomal binding domain 2)
- HNRNPAB (heterogeneous nuclear ribonucleoprotein A/B)
- HNRNPD (heterogeneous nuclear ribonucleoprotein D)
- HNRNPK (heterogeneous nuclear ribonucleoprotein K)
- HTRA1 (HtrA serine peptidase 1)
- ID4 (inhibitor of DNA binding 4)
- IMMT (inner membrane mitochondrial protein)
- JAG1 (jagged canonical Notch ligand 1)
- KPNA4 (karyopherin subunit alpha 4)
- LCMT1 (leucine carboxyl methyltransferase 1)
- LIMA1 (LIM domain and actin binding 1)
- LIPA (lipase A, lysosomal acid type)
- LMBR1 (limb development membrane protein 1)
- LONRF2 (LON peptidase N-terminal domain and ring finger 2)
- LRRC41 (leucine rich repeat containing 41)
- LSM3 (LSM3 homolog, U6 small nuclear RNA and mRNA degradation associated)
- MAGED2 (MAGE family member D2)
- MARCKS (myristoylated alanine rich protein kinase C substrate)
- MAZ (MYC associated zinc finger protein)
- MFGE8 (milk fat globule EGF and factor V/VIII domain containing)
- MIS18BP1 (MIS18 binding protein 1)
- MLF2 (myeloid leukemia factor 2)
- MNAT1 (MNAT1 component of CDK activating kinase)
- MRPL33 (mitochondrial ribosomal protein L33)
- MRPS17 (mitochondrial ribosomal protein S17)
- MSMO1 (methylsterol monooxygenase 1)
- MTIF3 (mitochondrial translational initiation factor 3)
- MYL9 (myosin light chain 9)
- NCAPD2 (non-SMC condensin I complex subunit D2)
- NCAPG2 (non-SMC condensin II complex subunit G2)
- NDUFAF8 (NADH:ubiquinone oxidoreductase complex assembly factor 8)
- NELFB (negative elongation factor complex member B)
- NEU1 (neuraminidase 1)
- NRCAM (neuronal cell adhesion molecule)
- NUP188 (nucleoporin 188)
- OAZ2 (ornithine decarboxylase antizyme 2)
- PALLD (palladin, cytoskeletal associated protein)
- PALS1 (protein associated with LIN7 1, MAGUK p55 family member)
- PDGFC (platelet derived growth factor C)
- PDLIM1 (PDZ and LIM domain 1)
- PEA15 (proliferation and apoptosis adaptor protein 15)
- PEBP1 (phosphatidylethanolamine binding protein 1)
- PHB1 (prohibitin 1)
- PIGY (phosphatidylinositol glycan anchor biosynthesis class Y)
- PLIN3 (perilipin 3)
- PLS3 (plastin 3)
- PNN (pinin, desmosome associated protein)
- PPP1R2 (protein phosphatase 1 regulatory inhibitor subunit 2)
- PPP3CA (protein phosphatase 3 catalytic subunit alpha)
- PPP4R1 (protein phosphatase 4 regulatory subunit 1)
- PRPF4 (pre-mRNA splicing tri-snRNP complex factor PRPF4)
- PSMA3 (proteasome 20S subunit alpha 3)
- PSMC4 (proteasome 26S subunit, ATPase 4)
- PSMD13 (proteasome 26S subunit, non-ATPase 13)
- PSMD6 (proteasome 26S subunit, non-ATPase 6)
- PTPN1 (protein tyrosine phosphatase non-receptor type 1)
- PYURF (PIGY upstream open reading frame)
- QSOX1 (quiescin sulfhydryl oxidase 1)
- RAB32 (RAB32, member RAS oncogene family)
- RAB8A (RAB8A, member RAS oncogene family)
- RHEB (Ras homolog, mTORC1 binding)
- SACK1B (scaffolding CK1 anchoring protein B)
- SEC22B (SEC22 homolog B, vesicle trafficking protein)
- SFXN2 (sideroflexin 2)
- SIDT1 (SID1 transmembrane family member 1)
- SKP1 (S-phase kinase associated protein 1)
- SNAPC1 (small nuclear RNA activating complex polypeptide 1)
- SOAT1 (sterol O-acyltransferase 1)
- SPTAN1 (spectrin alpha, non-erythrocytic 1)
- SPTSSB (serine palmitoyltransferase small subunit B)
- SRM (spermidine synthase)
- SRSF2 (serine and arginine rich splicing factor 2)
- SRSF7 (serine and arginine rich splicing factor 7)
- SSR4 (signal sequence receptor subunit 4)
- STAT1 (signal transducer and activator of transcription 1)
- STC1 (stanniocalcin 1)
- TANC2 (tetratricopeptide repeat, ankyrin repeat and coiled-coil containing 2)
- TBC1D9 (TBC1 domain family member 9)
- TCP1 (t-complex 1)
- TMEM263 (transmembrane protein 263)
- TNKS2 (tankyrase 2)
- TPGS2 (tubulin polyglutamylase complex subunit 2)
- TPI1 (triosephosphate isomerase 1)
- TUBA1B (tubulin alpha 1b)
- TWSG1 (twisted gastrulation BMP signaling modulator 1)
- UACA (uveal autoantigen with coiled-coil domains and ankyrin repeats)
- UBL3 (ubiquitin like 3)
- USP1 (ubiquitin specific peptidase 1)
- VDAC3 (voltage dependent anion channel 3)
- VPS29 (VPS29 retromer complex component)
- WBP1 (WW domain binding protein 1)
- XRCC5 (X-ray repair cross complementing 5)
- YWHAH (tyrosine 3-monooxygenase/tryptophan 5-monooxygenase activation protein eta)
